Organism: Mus musculus
Source: Enrichr library MGI Mammalian Phenotype Level 4 2024
Set type: genes associated with a phenotype
Resource: http://www.informatics.jax.org/

Genes (24):
Acvr2b, Anks6, Atmin, C1ORF127, Cfc1, Cited2, Dnah11, Foxh1, Foxj1, Gdf1, Invs, Megf8, Mmp21, Mosmo, Nat8, Nek8, Nodal, Pierce1, Pitx2, Pkd1l1, Pkd2, Psme4, Zic2, Zic3

Gene list: Right Pulmonary Isomerism MP:0000531
